# actin polymerization-dependent cell motility

Organism: Mus musculus
Source: Gene Ontology annotations
Aspect: biological process
Evidence codes: IBA biological aspect of ancestor; IDA direct assay; IEA electronic annotation; ISO sequence orthology; ISS sequence or structural similarity

A process involved in the controlled movement of a bacterial cell powered by the continuous polymerization of actin at one pole of the cell.

Genes annotated directly (4):
- Enah (ENAH actin regulator): involved in, IDA PMID:8861907; IBA
- Jmy (junction-mediating and regulatory protein): involved in, IDA PMID:19287377
- Eps8 (EGFR pathway substrate 8): involved in, IDA PMID:15558031
- Nckap1l (NCK associated protein 1 like): involved in, ISS; IEA; ISO

Identifier: GO:0070358
Synonyms: cell motility by actin tail formation
Parent terms: is a cell motility
